Organism: Homo sapiens
Source: Harmonizome dataset PFOCR Pathway Figure Associations 2024
Set type: pathway
Association: protein-pathway associations extracted from figures in published literature
Measurement: association by literature curation

Genes (7):
IRAK4 TAB3 TIRAP TLR4 TAB2 MYD88 CD14

Set: PMC3141878__F1
TLR4 signaling cascade and evidence for modulation by neuropathic pain and opioids (Pathway Figure Optical Character Recognition, )
Study: PMC3141878
Link: https://pfocr.wikipathways.org/figures/PMC3141878__F1.html
